negative regulation of mitochondrial ATP synthesis coupled proton transport
Macaca mulatta, Gene Ontology annotations

Any process that stops, prevents or reduces the frequency, rate or extent of mitochondrial ATP synthesis coupled proton transport.

Identifier: GO:1905707
Parent terms: is a regulation of mitochondrial ATP synthesis coupled proton transport; is a negative regulation of ATP biosynthetic process
Regulates: negatively regulates proton motive force-driven mitochondrial ATP synthesis
Aspect: biological process
Evidence codes: IEA electronic annotation

Genes annotated directly (1):
- ATP5IF1 (ATP synthase inhibitory factor subunit 1): involved in, IEA
